# cephalothin

Organism: Homo sapiens
Source: DSigDB
Evidence: approved drug, PubChem bioassay activity

Targets (9):
- CTDSP1 (CTD small phosphatase 1): IC50 2.786 uM
- DNMT1 (DNA methyltransferase 1): IC50 7.28 uM
- ESR1 (estrogen receptor 1): Potency 1.3333 uM; Potency 8.4852 uM; Ratio Potency (uM) 8.8085 uM
- HSPB1 (heat shock protein family B (small) member 1): Ratio Potency (uM) 33.4889 uM
- PAFAH2 (platelet activating factor acetylhydrolase 2)
- POLH (DNA polymerase eta): Potency 5.3582 uM; Potency 7.0795 uM
- POLI (DNA polymerase iota): Potency 15.003 uM; Potency 31.6228 uM
- POLK (DNA polymerase kappa): Potency 50.1187 uM
- WRN (WRN RecQ like helicase): Potency 50.1187 uM
